Organism: Homo sapiens
Source: miEAA, NPInter mature

microRNAs (5):
- hsa-miR-324-3p
- hsa-miR-331-3p
- hsa-miR-615-3p
- hsa-miR-760
- hsa-miR-93-3p

microRNA set: VARS
